# erk

Organism: Homo sapiens
Source: Harmonizome dataset Phosphosite Textmining Biological Term Annotations
Set type: biological term
Association: protein-biological term associations by occurrence of biological term in abstracts of publications describing phosphosite on protein
Measurement: association by text-mining

Genes (359):
ABI1, ACACA, ACP1, ADAM17, ADCY6, ADRB2, AKT1, AKT1S1, AKT2, ALK, APP, AR, ARAF, ARHGAP31, ARHGEF2, ARHGEF7, ARRB1, ATF1, ATF2, ATM, ATP1A1, BAD, BCL2, BCL2L11, BDKRB2,
BLNK, BLVRA, BMPR2, BRAF, CACNA1B, CACNB1, CALD1, CAMK2A, CAMK2B, CAMKK1, CAPN2, CASP9, CASR, CAV1, CAV2, CBL, CD247, CD28, CD79A, CDC25C, CDCA5, CDH5, CDK1, CDK2, CDK5,
CDKN1B, CDX2, CEBPB, CHEK2, CIC, CIITA, CLDN16, CREB1, CREBBP, CRHR1, CRYAA, CRYAB, CSF1R, CSF2RB, CSF3R, CTLA4, CTNNB1, CTTN, DAPK1, DAPP1, DCP1A, DIAPH1, DLG2, DLG4, DUSP1,
DUSP16, DUSP4, DUSP6, EEF2, EEF2K, EGFR, EIF4E, EIF4EBP1, ELF4, ELK1, ELK3, ELK4, EP300, EPHB1, EPOR, ERBB2, ERF, ESR1, ESR2, ETS2, ETV1, ETV6, EZR, FGFR1, FGFR2,
FLT3, FOS, FOXO1, FOXO3, FPR1, FYN, GAB1, GAB2, GABRA1, GAP43, GAREM1, GATA1, GATA4, GATA6, GJA1, GMFB, GORASP1, GORASP2, GRB2, GRIA1, GRIN1, GRK2, GRM1, GSK3A, GSK3B,
GTF2I, H2AX, H2BC3, H3-3B, H3C1, HMGN1, HNRNPA1, HNRNPK, HSF1, HSPB1, HTR2A, ICOS, IER3, IGF1R, IKBKB, IL6ST, INSR, IQGAP1, IRF3, IRS1, ITGB1, ITGB4, ITK, ITPR1, JAK2,
JUN, JUND, KCND2, KCNJ11, KDR, KHDRBS1, KIR2DL1, KIRREL1, KIT, KLC1, KRT8, KSR1, KSR2, L1CAM, LAT, LCK, LCP2, LEPR, LIMA1, LIPE, LPXN, LRP6, LY9, LYN, MAP2K1,
MAP2K2, MAP2K3, MAP2K4, MAP3K11, MAP3K2, MAP3K3, MAP3K8, MAPK1, MAPK14, MAPK3, MAPK4, MAPK6, MAPK7, MAPK8, MAPK9, MAPKAPK2, MAPT, MBP, MCL1, MCTS1, MDM2, MED1, MEF2A, MET, MITF,
MKNK1, MKNK2, MMP14, MST1R, MTOR, MYC, MYL12B, MYL9, MZF1, NCOA2, NDRG1, NEFH, NEUROG1, NF2, NFATC1, NFATC4, NFKBIA, NOS2, NOS3, NOX5, NOXA1, NR0B2, NR3C1, NR4A1, NR4A2,
NSMF, NTRK1, NTRK2, NUP153, NUP50, OPRK1, OPRL1, OPRM1, OSTF1, PA2G4, PAK1, PAPOLA, PCYT1A, PDE4B, PDE4C, PDE4D, PDGFRB, PDPK1, PEA15, PEAK1, PGR, PIAS2, PIKFYVE, PKN1, PKN2,
PLA2G4A, PLCB1, PLCG1, PLD1, PLD2, PLK1, PLN, PNPLA8, POLR2A, POU5F1, PPARG, PPP1R12A, PPP1R14A, PPP1R1B, PPP2CA, PPP2R5B, PRDX6, PRKAA1, PRKAA2, PRKCA, PRKCD, PRKCI, PRKCQ, PRKCZ, PRKD1,
PRL, PRLR, PTK2, PTK2B, PTPN11, PTPN5, PTPN7, PTPRA, PXN, RAC1, RAF1, RARA, RASGRP1, RASGRP3, RB1, RBM17, RELA, RET, RGS10, RGS13, RORA, RPS3, RPS6, RPS6KA1, RPS6KA2,
RPS6KA3, RPS6KA4, RPS6KA5, RPS6KA6, RPS6KB1, RRN3, RUNX1, RUNX2, SCNN1B, SCNN1G, SHC1, SHC3, SLAMF1, SMAD1, SMAD2, SMAD3, SMAD4, SORBS3, SP1, SP3, SPRY2, SPSB1, SRC, SREBF1, SREBF2,
SRPK1, SSTR2, STAR, STAT1, STAT3, STAT4, STAT5A, STIM1, STK4, STMN1, SULT4A1, SVIL, SYK, SYN1, TH, THEMIS2, TIAM1, TNFRSF1A, TOB1, TP53, TPM1, TRIP6, TRPC6, TSC2, TTK,
UBTF, UBXN1, VCL, WASF2, WNK4, WWOX, YES1, ZAP70, ZFP36
